SPIB (Spi-B transcription factor)
Homo sapiens, ChEA3 tissue library, brain

Content: genes co-expressed with the factor in samples of this tissue

Co-expressed genes (300):
SLC25A45, KCNA7, CA5A, NIBAN3, IKZF3, TCF23, TMEM236, HCAR1, GGT6, CASP14, SCIN, MIXL1, KCNK6, RP11-307A17.2, TRIM72, PDE6A, OLA1P3, TNFRSF9, TLCD2, OTUD6A, SHISAL2A, SH2D3A, TRIM73, HERC2P5, HERC2P8,
C16orf54, MDM4, SLFN12L, MCOLN2, CTCFL, KIR3DX1, KCNMB1, C5AR2, AC156455.2, MARCKSL1P2, FBXO48, SPN, ZNF556, FAM110D, CRX, RP5-1000K24.2, GALR1, MTHFD2P1, RP11-229P13.2, CNR2, ZNG1C, FCAR, NANOG, CYP4F8, SACK1F,
CASP10, GCNT3, MARVELD3, C6orf132, SAG, PRRG4, RNF125, CCDC169, ZNF726, MARVELD2, MEFV, SPATA4, LRRC74B, KLRD1, RASGRP4, ADGRF1, TSPAN10, CTD-2311M21.2, IL12RB1, AL365202.1, AMD1P4, BTBD7P1, SLC15A1, ZNF557, ZNF716,
SLC2A4, CTD-2206N4.4, RP11-359P18.2, RP11-536P16.8, CRIPTOP1, F2RL3, AC010468.3, ZNF793, GRAMD4P1, ZNF26, RP11-586K12.5, RP11-373D7.1, USP9YP12, USP9YP18, LAIR1, RP11-468N14.4, RP11-715F10.6, CTD-2526L21.2, RP13-324D24.1, RP11-609L23.3, RP11-32B5.4, GS1-466O4.5, RP11-485B17.5, RP11-536C10.2, IGHVII-74-1,
IGHVIII-67-3, RP1-43O17.2, KSR1P1, IGHVIII-76-1, RP11-15D14.2, RP11-157B13.1, RP11-157B13.14, TSPY12P, IGHVII-53-1, LA16C-60G3.5, RP11-432M8.4, KRTAP9-10P, LL22NC03-102D1.16, PNPLA4P1, KRTAP9-7, RP11-539D10.1, CTD-2054H24.1, RP5-1021I20.7, RP11-340I6.11, GEMIN2P1, ELOCP10, ELOCP34, RP11-27G13.5, IGHVII-65-1, RP1-249C1.1,
RP11-564H18.1, RP11-19P22.3, H2ACP1, DEFB105B, RP11-373F14.2, IGHD3OR15-3A, IGHD3OR15-3B, IGHVIII-67-2, IGHVIII-5-2, FABP5P13, REXO1L9P, RP11-56L13.6, ZYXP1, CTD-2267G17.2, RP11-434J24.3, RP11-163I18.2, REXO1L4P, AC010141.6, RP3-433G13.1, RP1-169P22.2, CTD-3216D2.4, TRBV16, AL049872.1, USP9YP33, IGHJ1P,
IGLV3-30, AC005042.1, AC006499.9, AC008622.1, AC010518.2, AC011380.1, AC012363.1, AC016734.1, AC022210.1, AC026449.1, AC055866.1, AC063956.1, AC063956.2, AC069499.1, AC073130.2, AC098784.1, AC104581.1, AC105009.1, AL135842.1, AL138751.1, AL158839.1, AL162426.1, AL356135.1, AP001888.1, CH17-184J24.5,
CR759815.1, CR847794.1, CT476828.15, CT476828.7, CT476828.8, GU182339.12, GU182339.6, GU182343.5, GU182347.12, GU182352.6, GU182354.3, GU182354.5, GU182358.3, IGHD1-1, IGHD1-14, IGHD1-20, IGHD1-26, IGHD1-7, IGHD1OR15-1A, IGHD1OR15-1B, IGHD2-15, IGHD2-2, IGHD2-21, IGHD2-8, IGHD3-16,
IGHD3-22, IGHD3-3, IGHD3-9, IGHD4-11, IGHD4-17, IGHD4-23, IGHD4-4, IGHD4OR15-4A, IGHD4OR15-4B, IGHD5-12, IGHD5-18, IGHD5-24, IGHD5-5, IGHD5OR15-5A, IGHD5OR15-5B, IGHD6-13, IGHD6-19, IGHD6-25, IGHD6-6, IGHD7-27, IGHVIII-22-2, MICG, NMTRS-TGA3-1, RP1-66C13.2, RP11-145M9.2,
RP11-157B13.10, RP11-324E6.8, RP11-467N20.8, RP4-655C5.7, RP6-166C19.18, RP6-166C19.23, TEX28P1, TEX28P2, TRBD1, TRDD1, TRDD2, TRDD3, USP9YP24, VN1R105P, WI2-1043J20.1, XXBAC-BCX105G6.11, ZNF736P12Y, RPL37P21, GU182353.5, GU182355.5, RP11-1437A8.2, IGHD2OR15-2A, IGHD2OR15-2B, TRBJ2-1, RP11-395E19.5,
IGHV1-14, KRT18P53, ELOCP12, ELOCP6, AL591704.9, GU182360.3, IGHVII-67-1, TSPY16P, AC018902.1, CH17-184J24.3, CH17-184J24.4, CH17-220P3.1, CH17-220P3.2, CH17-220P3.3, RP11-453N3.7, RP6-166C19.17, RP6-166C19.20, AC010655.1, RP11-586K12.7, RP11-429G17.2, TSPY21P, RP11-598G2.1, IGKV7-3, USP9YP32, USP9YP7,
AC007322.5, CTD-2230M5.1, IGHV3-65, TRBJ1-4, OR7G15P, LCE3B, RP11-651H2.1, RP11-147B8.3, IGLJ4, TSPY18P, TSPY19P, ELOCP35, IGKV2-36, HSFY7P, HSFY8P, MRPS17P5, IGKV2-4, MTND1P1, IGHVIII-26-1, RP11-468N14.3, RP11-413N13.1, RP6-166C19.22, AC078974.2, OR4A50P, AC007967.2
